# tRNA processing

Organism: Sus scrofa
Source: Gene Ontology annotations
Aspect: biological process
Evidence codes: IBA biological aspect of ancestor; IEA electronic annotation

The process in which a pre-tRNA molecule is converted to a mature tRNA, ready for addition of an aminoacyl group.

Genes annotated directly (8):
- ADAT1 (adenosine deaminase tRNA specific 1): involved in, IBA; IEA
- POP7 (POP7 homolog, ribonuclease P/MRP subunit): involved in, IBA; IEA
- RPP30 (ribonuclease P/MRP subunit p30): involved in, IEA; IBA
- SSB (small RNA binding exonuclease protection factor La): involved in, IBA; IEA
- TRDMT1 (tRNA aspartic acid methyltransferase 1): involved in, IBA
- TRMT1 (tRNA methyltransferase 1): involved in, IEA; IBA
- TRMT1L (tRNA methyltransferase 1 like): involved in, IEA; IBA
- TSEN2 (tRNA splicing endonuclease subunit 2): involved in, IBA

Genes annotated directly: involved in, IEA (24):
- TRMU (tRNA mitochondrial 2-thiouridylase)
- METTL1 (methyltransferase 1, tRNA methylguanosine)
- Sus scrofa (pig) Nuclear RNase P (multiple genes)
- Sus scrofa (pig) Nuclear RNase P (ENSSSCG00000021726.3)
- FARS2 (phenylalanyl-tRNA synthetase 2, mitochondrial)
- MTO1 (mitochondrial tRNA translation optimization 1)
- TSLIG1 (tRNA splicing ligase complex subunit 1)
- FTSJ1 (FtsJ RNA 2'-O-methyltransferase 1)
- POP5 (POP5 homolog, ribonuclease P/MRP subunit)
- DUS4L (dihydrouridine synthase 4 like)
- TRIT1 (tRNA isopentenyltransferase 1)
- DUS2 (dihydrouridine synthase 2)
- TRMT11 (tRNA methyltransferase 11 homolog)
- PRORP (protein only RNase P catalytic subunit)
- CTU1 (cytosolic thiouridylase subunit 1)
- POP4 (POP4 homolog, ribonuclease P/MRP subunit)
- DUS1L (dihydrouridine synthase 1 like)
- Sus scrofa (pig) Nuclear RNase P (ENSSSCG00000020439.2)
- THG1L (tRNA-histidine guanylyltransferase 1 like)
- TRMT10C (tRNA methyltransferase 10C, mitochondrial RNase P subunit)
- ELAC2 (elaC ribonuclease Z 2)
- TRMT13 (tRNA methyltransferase 13 homolog)
- DUS3L (dihydrouridine synthase 3 like)
- CALN1 (calneuron 1)

Complexes and other annotated entities (32):
- Nuclear RNase P (ENSSSCG00050002271.1): involved in, IEA
- Nuclear RNase P (ENSSSCG00060009972.1): involved in, IEA
- Nuclear RNase P (ENSSSCG00035002814.1): involved in, IEA
- Nuclear RNase P (multiple genes): involved in, IEA
- Nuclear RNase P (ENSSSCG00025071082.1, ENSSSCG00065064803.1): involved in, IEA
- Nuclear RNase P (ENSSSCG00025026188.1): involved in, IEA
- Nuclear RNase P (ENSSSCG00030039491.1): involved in, IEA
- Nuclear RNase P (ENSSSCG00065031765.1): involved in, IEA
- Nuclear RNase P (ENSSSCG00055019869.1): involved in, IEA
- Nuclear RNase P (ENSSSCG00035020601.1): involved in, IEA
- Nuclear RNase P (ENSSSCG00005023412.1, ENSSSCG00045018382.1): involved in, IEA
- Nuclear RNase P (ENSSSCG00015063838.1, ENSSSCG00050053810.1): involved in, IEA
- Nuclear RNase P (ENSSSCG00015068518.1): involved in, IEA
- Nuclear RNase P (ENSSSCG00015078781.1): involved in, IEA
- Nuclear RNase P (ENSSSCG00005024965.1, ENSSSCG00040020293.1, ENSSSCG00060032227.1): involved in, IEA
- Nuclear RNase P (ENSSSCG00040075037.1): involved in, IEA
- Nuclear RNase P (ENSSSCG00030062423.1): involved in, IEA
- lncRNA (ENSSSCG00000030338.2): involved in, IEA
- Nuclear RNase P (ENSSSCG00035070168.1): involved in, IEA
- Nuclear RNase P (ENSSSCG00060030980.1): involved in, IEA
- Nuclear RNase P (ENSSSCG00060070752.1): involved in, IEA
- Nuclear RNase P (ENSSSCG00030050093.1): involved in, IEA
- Nuclear RNase P (ENSSSCG00015043411.1): involved in, IEA
- Nuclear RNase P (ENSSSCG00040046147.1, ENSSSCG00050064325.1): involved in, IEA
- Nuclear RNase P (ENSSSCG00045005852.1, ENSSSCG00070019568.1): involved in, IEA
- Nuclear RNase P (ENSSSCG00060018457.1): involved in, IEA
- Nuclear RNase P (ENSSSCG00040052358.1, ENSSSCG00070019440.1): involved in, IEA
- Nuclear RNase P (ENSSSCG00015048556.1): involved in, IEA
- Nuclear RNase P (ENSSSCG00030049149.1): involved in, IEA
- Nuclear RNase P (ENSSSCG00070024294.1): involved in, IEA
- Nuclear RNase P (ENSSSCG00030003151.1): involved in, IEA
- Nuclear RNase P (ENSSSCG00055000026.1): involved in, IEA

Further genes annotated to more specific terms (90):
- A0A5G2QGV3
- A0A5G2QJQ4
- AARS1 (alanyl-tRNA synthetase 1)
- ADAT2 (adenosine deaminase tRNA specific 2)
- ALKBH1 (alkB homolog 1, histone H2A dioxygenase)
- ALKBH8 (alkB homolog 8, tRNA methyltransferase)
- BCDIN3D (BCDIN3 domain containing RNA methyltransferase)
- CDK5RAP1 (CDK5 regulatory subunit associated protein 1)
- CDKAL1 (CDK5 regulatory subunit associated protein 1 like 1)
- CLP1 (cleavage factor polyribonucleotide kinase subunit 1)
- CTU2 (cytosolic thiouridylase subunit 2)
- DALRD3 (DALR anticodon binding domain containing 3)
- DTWD1 (DTW domain containing 1)
- DTWD2 (DTW domain containing 2)
- ELAC1 (elaC ribonuclease Z 1)
- ELP1 (elongator acetyltransferase complex subunit 1)
- ELP2 (elongator acetyltransferase complex subunit 2)
- ELP3 (elongator acetyltransferase complex subunit 3)
- ELP4 (elongator acetyltransferase complex subunit 4)
- ELP5 (elongator acetyltransferase complex subunit 5)
- ELP6 (elongator acetyltransferase complex subunit 6)
- F1S0K0
- GON7 (GON7 subunit of KEOPS complex)
- GTPBP3 (GTP binding protein 3, mitochondrial)
- HSD17B10 (hydroxysteroid 17-beta dehydrogenase 10)
- KTI12 (KTI12 chromatin associated homolog)
- LAGE3 (L antigen family member 3)
- LOC100516084
- LOC102166335 (EKC/KEOPS complex subunit LAGE3-like)
- METTL6 (methyltransferase 6, tRNA N3-cytidine)
- MOCS3 (molybdenum cofactor synthesis 3)
- MPST (mercaptopyruvate sulfurtransferase)
- MTFMT (mitochondrial methionyl-tRNA formyltransferase)
- NAT10 (N-acetyltransferase 10)
- NSUN2 (NOP2/Sun RNA methyltransferase 2)
- NSUN3 (NOP2/Sun RNA methyltransferase 3)
- NSUN6 (NOP2/Sun RNA methyltransferase 6)
- OSGEP (O-sialoglycoprotein endopeptidase)
- OSGEPL1 (O-sialoglycoprotein endopeptidase like 1)
- P4HTM (prolyl 4-hydroxylase, transmembrane)
- POP1 (POP1 homolog, ribonuclease P/MRP subunit)
- PTCD1 (pentatricopeptide repeat domain 1)
- PUS1 (pseudouridine synthase 1)
- PUS10 (pseudouridine synthase 10)
- PUS3 (pseudouridine synthase 3)
- PUS7 (pseudouridine synthase 7)
- PYROXD1 (pyridine nucleotide-disulphide oxidoreductase domain 1)
- QNG1 (Q-nucleotide N-glycosylase 1)
- QTGAL (queuosine-tRNA galactosyltransferase)
- QTMAN (queuosine-tRNA mannosyltransferase)
- QTRT1 (queuine tRNA-ribosyltransferase catalytic subunit 1)
- QTRT2 (queuine tRNA-ribosyltransferase accessory subunit 2)
- RPP21 (ribonuclease P/MRP subunit p21)
- RPP25 (ribonuclease P and MRP subunit p25)
- RPP25L (ribonuclease P/MRP subunit p25 like)
- RPP38 (ribonuclease P/MRP subunit p38)
- RPP40 (ribonuclease P/MRP subunit p40)
- RPUSD1 (RNA pseudouridine synthase domain containing 1)
- RPUSD2 (RNA pseudouridine synthase domain containing 2)
- RPUSD4 (RNA pseudouridine synthase D4)
- RTCB (RNA 2',3'-cyclic phosphate and 5'-OH ligase)
- RTRAF (RNA transcription, translation and transport factor)
- SEPSECS (Sep (O-phosphoserine) tRNA:Sec (selenocysteine) tRNA synthase)
- SLC35F2 (solute carrier family 35 member F2)
- TARBP1 (TAR (HIV-1) RNA binding protein 1)
- THUMPD1 (THUMP domain containing 1)
- THUMPD3 (THUMP domain containing 3)
- TP53RK (TP53 regulating kinase)
- TPRKB (TP53RK binding protein)
- TRMT10A (tRNA methyltransferase 10A)
- TRMT10B (tRNA methyltransferase 10B)
- TRMT112 (tRNA methyltransferase activator subunit 11-2)
- TRMT44 (tRNA methyltransferase 44 homolog)
- TRMT5 (tRNA methyltransferase 5)
- TRMT6 (tRNA methyltransferase 6 non-catalytic subunit)
- TRMT61A (tRNA methyltransferase 61A)
- TRMT61B (tRNA methyltransferase 61B)
- TRMT9B (tRNA methyltransferase 9B (putative))
- TRNT1 (tRNA nucleotidyl transferase 1)
- TRPT1 (tRNA phosphotransferase 1)
- TRUB1 (TruB pseudouridine synthase family member 1)
- TRUB2 (TruB pseudouridine synthase family member 2)
- TSEN15 (tRNA splicing endonuclease subunit 15)
- TSEN34 (tRNA splicing endonuclease subunit 34)
- TSEN54 (tRNA splicing endonuclease subunit 54)
- TYW3 (tRNA-yW synthesizing protein 3 homolog)
- TYW5 (tRNA-yW synthesizing protein 5)
- URM1 (ubiquitin related modifier 1)
- WDR4 (WD repeat domain 4)
- YRDC (yrdC N6-threonylcarbamoyltransferase domain containing)

Identifier: GO:0008033
Synonyms: tRNA maturation
Parent terms: is a RNA processing; is a tRNA metabolic process
Child terms with annotated genes: tRNA splicing, via endonucleolytic cleavage and ligation (11); tRNA modification (88); tRNA 3'-end processing (7); mitochondrial tRNA processing (14); tRNA 5'-end processing (15)
